Disease: hypogonadotropic hypogonadism 1 with or without anosmia
Species: Homo sapiens
Database: Rat Genome Database disease ontology annotations
Description: A hypogonadotropic hypogonadism that has material basis in mutation in the KAL1 gene on chromosome Xp22.3, sometimes in association with mutation in another gene.
Identifier: DOID:0090094
Synonyms: ANOS1-RELATED CONDITION; HH1; hypogonadotropic hypogonadism 1 with or without anosmia (Kallmann syndrome 1); KAL1; Kallmann syndrome 1; Kallmann syndrome type 1, X-linked
Parent terms: is a X-linked recessive disease; is a Kallmann syndrome
Evidence codes: IAGP association of genotype and phenotype

Genes annotated directly (1):
- ANOS1 (anosmin 1): IAGP from ClinVar; IAGP from OMIM; IAGP from ClinVar PMID:11044805; 16 more
